PMC5780855-12864 2017 4332 MOESM4 ESM.xls-Sheet1-PDGFRB PDGFRB
Homo sapiens, Enrichr library Rummagene kinases

Study: PMC5780855
Set type: gene sets mined from supplementary tables of open-access papers
Resource: https://rummagene.com/

Genes (693):
ABI1, ABL1, ABL2, ACACA, ACTN1, ACTN4, ADAM17, ADCY1, ADD1, ADRB1, AIMP1, AIRE, AKT1, AKT2, AKT3, ALK, ANXA2, ANXA2P2, APBB1, APC, APLP2, APP, AR, ARF6, ARHGEF18,
ARHGEF2, ASIC1, ATF1, ATF2, ATM, ATN1, ATR, ATRIP, ATXN10, AURKB, AXIN1, AXIN2, BAD, BAIAP2, BAK1, BAX, BCAR1, BCL2, BCL2L1, BCL2L11, BCL2L12, BCL2L2, BECN1, BHLHE41, BIRC5,
BMAL1, BMP4, BMPR1A, BMPR1B, BMPR2, BORA, BRAF, BRCA1, BRCA2, BUB1, C8orf44-SGK3, CALD1, CALM3, CAMKK2, CARD11, CARD9, CASP9, CAT, CBL, CBX3, CCNC, CCND1, CCND2, CCND3, CCNE1,
CCNT1, CCR9, CD247, CD44, CD47, CDC25A, CDC25B, CDC25C, CDCA7, CDK1, CDK11A, CDK11B, CDK6, CDK8, CDKN1A, CDKN1B, CEACAM1, CEACAM5, CEACAM6, CEACAM7, CEBPA, CEBPB, CFTR, CHMP4C, CIITA,
CILK1, CKAP2, CLOCK, CLTC, CNBP, CREB1, CRK, CRKL, CRMP1, CRTC1, CRTC2, CRY1, CSF2RA, CSF3R, CSNK1E, CTBP1, CTLA4, CTNNB1, CTNND1, CTTN, CUL1, DAPK1, DAXX, DBF4, DCLRE1C,
DCX, DDB2, DDX5, DES, DIAPH2, DLC1, DLG4, DNM1L, DNM2, DOCK7, DPYSL2, DPYSL3, DSN1, DUSP1, DVL1, DVL1P1, DVL2, DVL3, DYNLRB1, E2F1, EEF1A1, EEF1A1P5, EEF2, EEF2K, EGFR,
EIF2AK3, EIF2B1, EIF2B2, EIF2B3, EIF2B4, EIF2B5, EIF2S1, EIF2S2, EIF3F, EIF4EBP1, EIF4ENIF1, ELK1, EP300, EPHA2, EPHA3, EPHA5, EPHB2, EPHB4, ERBB2, ERBB3, ERBB4, ERCC6L, ERF, ESR1, ETS2,
EZH2, F3, FANCD2, FAS, FBXO4, FGFR1, FGFR2, FGFR4, FKBP8, FLI1, FLNA, FLT1, FOS, FOXO1, FOXO3, FOXO4, FRS2, FZD1, FZD2, FZD3, FZD5, FZD6, FZD8, GBF1, GFAP,
GFPT1, GHR, GJB2, GLI2, GLI3, GNA11, GNAQ, GPHN, GPX1, GRAP, GRAPL, GRB2, GRB7, GSK3A, GSK3B, GYS1, H1-5, H2AX, H3-3A, H3-5, H4C1, H4C11, H4C12, H4C13, H4C14,
H4C15, H4C16, H4C2, H4C3, H4C4, H4C5, H4C6, H4C8, H4C9, HDAC1, HDAC2, HDAC3, HDAC4, HDAC5, HDAC7, HDAC9, HIF1A, HIPK2, HMGA1, HNF4A, HNRNPA1, HNRNPA1L2, HNRNPA1L3, HNRNPC, HNRNPCL1,
HNRNPCL2, HNRNPCL4, HNRNPD, HNRNPK, HNRNPL, HNRNPM, HNRNPU, HOXA1, HOXB1, HOXB3, HOXC6, HOXD10, HOXD11, HOXD3, HOXD9, HRH1, HSF1, HSPA9, HSPB1, IER3, IGF1R, IGF2R, IKBKB, IKBKG, IL15RA,
IL16, IL2RG, INCENP, INSR, IRAK1, IRAK4, IRF1, IRF3, IRF5, IRF8, IRS1, IRS2, IRS4, ISCU, ITCH, ITGA2, ITGAV, ITGAX, ITGB1, ITGB5, JUN, JUND, KARS1, KAT2B, KAT5,
KCNJ1, KDR, KHSRP, KIF2C, KIF3A, KLC2, KLF5, KNL1, KPNA2, KRAS, KRT8, KSR1, LASP1, LAT, LATS1, LATS2, LCP2, LDHA, LEF1, LGR4, LGR5, LINGO1, LIPE, LMNA, LRP1,
LRP5, LRP6, MAF, MAFA, MAFB, MAML1, MAP1B, MAP2K1, MAP2K2, MAP2K3, MAP2K4, MAP2K6, MAP3K1, MAP3K14, MAP3K20, MAP3K4, MAP3K5, MAP3K7, MAP4, MAP4K1, MAP9, MAPK1, MAPK14, MAPK3, MAPK8,
MAPK8IP1, MAPK8IP3, MAPK9, MAPRE3, MAPT, MARCKS, MARK3, MAZ, MCL1, MCM3, MCM4, MDC1, MDM2, MEF2A, MEF2C, MEF2D, MELK, MET, MITF, MLXIPL, MME, MN1, MNX1, MOB1A, MOB1B,
MSR1, MST1R, MTOR, MUC1, MYBL2, MYD88, MYH10, MYH9, MYLK, MYO1C, MYOD1, MYOM2, NACA, NBN, NCK1, NCOA3, NCOR2, NDC80, NDRG1, NDRG2, NEB, NEFH, NEK2, NEK6, NEK7,
NFATC2, NFATC3, NFE2L1, NFKB2, NFKBIB, NGF, NINL, NLK, NOS3, NOTCH1, NOTCH2, NOTCH3, NOTCH4, NPM1, NR1D1, NR2C2, NR3C1, NR4A1, NRP1, NRP2, NSF, NSUN2, NTSR1, NUDC, NUMA1,
NUMB, NXF1, OXSR1, PABPC1, PABPC3, PAK1, PAK4, PAPOLA, PARD6A, PARN, PASK, PBX1, PCYT1A, PDCD4, PDGFRA, PDGFRB, PDHA1, PDK1, PDPK1, PDPK2P, PELP1, PER1, PER2, PFKFB2, PFKFB3,
PGAM1, PGAM4, PGM1, PGR, PHLPP1, PIK3C2A, PIK3CA, PIK3CB, PIK3CD, PIK3CG, PIK3R1, PIK3R2, PIK3R3, PIKFYVE, PKMYT1, PKN1, PKN2, PLAG1, PLAGL2, PLCG1, PLCG2, PLD1, PLEC, PLEKHG6, PLK1,
PLSCR1, PML, POLH, POU2F1, PPARG, PPARGC1A, PPM1J, PPP1CC, PPP1R12A, PPP1R15A, PPP2R5C, PPP5C, PRDX1, PRKAA1, PRKAA2, PRKAB1, PRKCA, PRKCB, PRKCE, PRKCG, PRKCQ, PRKCZ, PRKD1, PRKN, PSEN1,
PSG1, PSG3, PSG4, PSG6, PSG7, PSG8, PSG9, PSMA7, PTCH2, PTEN, PTK2, PTPN6, PTPRS, RAB4A, RAB5A, RAC1, RACGAP1, RACK1, RAD21, RAD51, RAD9A, RAF1, RAN, RASSF1, RB1,
RBBP8, RBL2, RBM38, RBPJ, RCHY1, RECQL4, RELA, RELB, RET, RFX5, RHEB, RHOA, RIN1, RIPK2, RNF8, ROBO1, ROR1, ROR2, RPL13A, RPS19, RPS3, RPS6, RPS6KA1, RPS6KA3, RPS6KB1,
RPS6KB2, RPTOR, RRN3, RRN3P2, RUNX1, RUNX2, RXRA, RYK, SAV1, SEC16A, SEC16B, SET, SETSIP, SFN, SFPQ, SGK1, SGK2, SGK3, SHC1, SHC3, SIAH1, SIRT1, SKI, SKIL, SKP1,
SLC12A6, SMAD1, SMAD2, SMAD3, SMAD4, SMAD5, SMAD7, SMAD9, SMARCE1, SMURF2, SNAI1, SNCAIP, SNW1, SP1, SPAG5, SPEN, SPTBN1, SPTLC1, SRC, SREBF1, SRSF2, STAT3, STAT4, STAT6, STIM1,
STK24, STK3, STK38, STK38L, STK39, STK4, STMN1, STX1A, SUPT5H, SYN1, SYNCRIP, TBC1D1, TCF3, TCF7L2, TEK, TGFBR1, TGFBR2, TICAM2, TIE1, TIRAP, TLN1, TLR4, TNF, TNFRSF1A, TNFRSF4,
TNIP2, TNS3, TOP1, TOPBP1, TP53, TP53RK, TP73, TPH2, TPTEP2-CSNK1E, TRAF1, TRAF2, TRAF3, TRAF6, TRIM28, TRPV6, TSC2, TTL, TUBA1A, TUBA1B, TUBA1C, TUBA3C, TUBA3D, TUBA4A, TUBA8, TUBB,
TUBB2A, TUBB3, TUBB4A, TUBB4B, TUBB6, TUBD1, TUBG1, TWIST1, TXK, UBA1, UGT2B10, UGT2B11, UGT2B15, UGT2B17, UGT2B28, UGT2B4, UGT2B7, UHRF1, ULK1, VAV1, VCP, VEGFC, VHL, VIM, WASF1,
WNK1, WNT1, WNT3A, WNT4, WNT5A, WRN, WT1, WWOX, WWTR1, XBP1, XPC, YAP1, YTHDC1, YWHAB, YWHAZ, YY1, ZNF692, ZYX
